microRNA set: follicle-stimulating hormone secretion (GO:0046884)
Species: Mus musculus
Database: miEAA, GO Annotations indirect mature

microRNAs (6):
mmu-miR-20a-5p mmu-miR-153-3p mmu-miR-137-3p mmu-miR-17-5p mmu-miR-363-3p mmu-miR-92a-3p
